ZNF227 (zinc finger protein 227)
Homo sapiens, ChEA3 tissue library, lung

Content: genes co-expressed with the factor in samples of this tissue

Co-expressed genes (300):
MRPL37P1, ZNF420, ZNF235, HSP90AB3P, CHRNA6, SNHG32, DUSP29, RPS21P8, TRAF6, SERINC4, CTD-2554C21.1, KLHL11, ZNF324B, RP11-60C6.5, AC124914.3, RP11-397P13.6, TRO, ZNF821, UST, FSD2, AC136352.3, HSF5, NRBF2P5, CTD-2561J22.3, TRIM23,
RPL23A, RP11-680G24.1, RP11-10L12.2, C11orf42, NPM1P14, RP11-584P21.4, RP11-488L18.1, RP11-510I21.1, ARL5AP2, RP11-136H13.2, ZNF566, BMPR1AP2, IL6STP1, EGLN1P1, RP11-697E2.12, MTCO3P43, COTL1P2, AC010904.1, AC109815.2, ABCB5, PNKDP1, ATP8A2P2, KATNBL1P3, RP5-934G17.6, AL513412.1,
RP11-589M4.4, ZNF134, SLC9B2, METTL14, NDUFA5P10, TRMT1L, ATP5PDP1, ZC3HAV1, SHLD3, RP1-261G23.4, TDP1, H2BC6, KRT8P33, RP4-682C21.2, NPAS4, SBNO1, SNHG28, CDS2, CDSN, SETP5, KLHL28, GNL3, C16orf90, ZNF222, RP11-261C10.7,
RP11-887P2.3, C2orf42, ZNF143, RP11-701H24.9, RP11-481N16.1, CSNK1G3, C2CD4B, SDAD1P2, FAM166AP3, NUDT4B, NUDT4P2, SNHG33, DKC1, ZNF654, CCAR1, RP13-228J13.6, BORCS5, KDM5A, NAP1L1P2, AC012358.4, RP1-144C9.2, RP11-557F20.2, TOPORS, CDC42SE2, AC002310.10,
IL32, RANBP1, HBZ, ZNF699, FOXO3B, RNF34, ZNF123P, ASB7, ZNF644, ZNF410, TCP11L1, CCDC117, HNRNPA1P66, DUSP8P5, CRKL, RFESD, HERPUD2, TOMM20P2, USP42, RP11-1198D22.1, ENO1P1, HMGB1P48, MRPL55, SYS1-DBNDD2, ITPRIPL1,
H2AC17, C10orf62, ZNF443, ZNF286A, DCAF1, ST13P19, U91328.2, GABPB1, ZNF34, ATP5MK, LIN37, CD96, ZBTB49, KRTAP2-4, EXOC2, RP13-582O9.6, EIF4A2, CSKMT, CEP85L, HMGB2, RP11-2G17.1, RP11-178D12.2, C3orf38, KCTD7, C19orf44,
WDR53, FTH1P11, ALKAL1, CTC-432M15.3, CBLL1, CEP78, TLE1P1, KRT8P7, CTD-2006C1.13, TYW1, CICP8, YEATS4, DDX24, ZFP1, ZNF615, PTDSS1, BUB3, ADRA1D, PJA1, STK17A, DCAF17, TAS2R5, WDCP, CAMK4, BLTP3B,
LTN1, HPS3, BRD7P4, NIFKP6, MIA2, POLH, RNF113A, OR4G2P, HELQ, RNF4, CDC37L1, P2RY10, PRKCH, TBC1D31, PPP1R16B, CCSER2, RPL7P59, PRKRA, ANKRA2, DLEC1P1, HNRNPLL, SKAP1, POGLUT1, PANK2, CDC73,
PELO, CASTOR2, B9D2, PIGC, RP11-69M1.3, RBM12, CTC-458A3.1, RP11-216L13.17, MYNN, CYFIP2, AC011295.1, H2BP2, GYPA, AD000671.6, CCDC134, AK4P6, AK3P5, BPGM, ZNF800, RP11-668G10.2, PHB2, INVS, TBCC, PPP3CC, UQCRFS1P1,
NELL2, BIVM-ERCC5, CYP2T3P, SUPV3L1, TRAT1, ERCC6L2, CBLB, TTC13, IWS1, ZNF92, RETREG3, RAB8B, R3HCC1L, CDKN2C, FAM114A2, MAP2K4, ZNF292, CACYBP, RAPGEF6, RP11-651P23.4, ZNF184, MED20, ZNF75A, SLC35G6, GTF2B,
AC009299.5, RP11-75L1.2, ZNF831, RLIMP1, RHOH, ANAPC1P1, CNOT7, LCK, AC104389.1, RP11-98J23.2, EEF1A1P11, ZNF324, EOMES, RPL21, SLC38A1, ATG12, ZNF569, TTC9C, RP11-540D14.8, FYN, POLR2M, ZNF280C, COG8, DUSP15, RSL1D1,
NHEJ1, YARS1, PVRIG, ZNF680, ABHD10, ADA, PRPF40A, MAGED4, RACK1, AHSP, PTCD2, LAX1, DEDD2, ZNF540, RP11-23J18.1, TBC1D22B, BTBD10, NLRP6, ZNF146, PTPN4, FXNP2, TNPO1P1, CD6, WDR37, TBX19
